# jaw cancer

Organism: Homo sapiens
Source: Harmonizome dataset DISEASES Text-mining Gene-Disease Association Evidence Scores
Set type: disease
Association: gene-disease associations from automated text-mining of biomedical literature
Measurement: association by text-mining

A bone cancer and jaw disease that is located_in the jaw and results_in a swollen jaw, results_in numbness or a tingling sensation in jaw, and results_in an abnormal growth of the jaw bone. (Human Disease Ontology, DOID_1862)

Genes (8):
ST7, NEK8, CTSL, CTSS, PTH, PTHLH, GFAP, IL1A
